# chlorothiazide

Organism: Homo sapiens
Source: DSigDB
Evidence: PubChem bioassay activity

Targets (1):
- ESR2 (estrogen receptor 2)
